Set: hsa-miR-92b
Species: Homo sapiens
Database: Harmonizome dataset TargetScan Predicted Conserved microRNA Targets
Description: microRNA 92b. microRNAs (miRNAs) are short (20-24 nt) non-coding RNAs that are involved in post-transcriptional regulation of gene expression in multicellular organisms by affecting both the stability and translation of mRNAs. miRNAs are transcribed by RNA polymerase II as part of capped and polyadenylated primary transcripts (pri-miRNAs) that can be either protein-coding or non-coding. The primary transcript is cleaved by the Drosha ribonuclease III enzyme to produce an approximately 70-nt stem-loop precursor miRNA (pre-miRNA), which is further cleaved by the cytoplasmic Dicer ribonuclease to generate the mature miRNA and antisense miRNA star (miRNA*) products. The mature miRNA is incorporated into a RNA-induced silencing complex (RISC), which recognizes target mRNAs through imperfect base pairing with the miRNA and most commonly results in translational inhibition or destabilization of the target mRNA. The RefSeq represents the predicted microRNA stem-loop. [provided by RefSeq, Sep 2009] (NCBI Entrez Gene Database, 693235)
Link: http://www.targetscan.org/cgi-bin/targetscan/vert_70/targetscan.cgi?mirg=hsa-miR-92b
Set type: microRNA
Association: target gene-microRNA associations predicted using conserved miRNA seed sequences
Measurement: association by computational motif search

Genes (892):
CD69, FBXW7, FNIP1, KAT2B, PGAM1, MS4A2, C2CD4C, PCOLCE2, TOB1, UBXN4, STRN3, SGK3, ALKAL2, USP28, PDZD2, GOLGA3, C8orf44-SGK3, CHST1, SLX4, EPG5, IBTK, BSDC1, KIFBP, TMF1, PTAR1,
ERGIC2, ST6GAL2, UGP2, ATP7A, WWP2, CBLN4, PPCS, SCRG1, SYNJ1, TOB2, LYST, DKK3, SYN2, GPR180, CAMK2A, RGS17, FAM20C, CCT6A, RHPN2, ARRDC3, CIC, CNIH1, MAST4, MCOLN2, FAM135A,
FAM110C, SH3D19, FMN2, TAGAP, BCL11B, PIK3AP1, DSC2, UBE2Z, ADRB1, RPL15, MYCBP2, C2orf69, NSF, COG3, BAZ2B, NKX2-3, BCL2L11, TMEM229A, LAMP2, RNF141, GRAMD2B, PLEKHB2, BCL11A, CNEP1R1, ZC2HC1A,
POLK, NEFH, NECAP1, TPPP, DSTYK, MIA3, TCF21, LRCH1, ZNF287, DNAJB12, MAN2A1, ITPRID2, MPP1, DSCAML1, ADAMTSL3, RNF11, MAP2K4, DUS2, ATXN3, JPH2, DUSP10, DCAF6, TEF, SNN, SLC30A7,
GLRA1, IDH1, KLF4, MINAR1, USP45, MAP1B, SPRYD4, TGIF1, SRPRA, REXO1, ADCY3, TMEM143, FMR1, SNX13, DOCK9, DUSP5, PTPRO, NEFM, SELENOT, BLTP1, NEFL, RGS3, COL1A2, EDEM1, ITGA5,
GOLGA4, PER2, SEC31B, PDE10A, TENT4A, TEX2, ZFYVE21, CDC27, OTUD3, PKDCC, NLK, GRAMD1B, SLC7A11, P3H3, WASL, RAD21, SNAPC1, PCMTD1, NCKAP5, CHRM5, ARHGEF10, UBE2W, ADAM19, DENND4B, PTGER4,
ATP2A2, EVI5, SOX4, BCAT2, PLEKHG3, PTEN, ANKRD44, ELOVL6, PCDH11X, NOX4, DYNLT3, PCDH11Y, LATS2, SLC4A10, ATP8B1, APPL1, CACNA1I, JMY, SLC24A3, SLC25A32, KLF2, MMD, JOSD1, GLYR1, SPOCK2,
MARCHF4, ESRP1, MYO1B, ADAMTSL1, SLC9A1, FZD10, SLC12A5, ITGAV, BMPR2, ZFC3H1, PPP1R37, ITPR1, TMEM255A, PPP1R12C, NPHP3, B3GALT2, TACC2, RAB23, DNAJC27, DMXL1, GRHL1, PALLD, XPNPEP3, IKZF4, GOLGA1,
CHCHD10, SUN1, HAS2, ARHGEF17, DNAJB9, LMBR1L, CBFA2T3, SERTAD3, GFPT2, CSMD3, REST, TSC1, HCN2, HERPUD2, CCNC, ATRX, SESN3, MTMR9, CEP41, KBTBD8, CLDN11, TNPO1, PITPNC1, PRDM13, ITGA6,
RNF4, AURKA, CDK5R1, RNF44, RIC1, CDKN1C, ACOX1, SCAF11, ARID1B, NSMAF, GATA2, TEAD1, NPTN, GDF11, NKX2-4, S1PR1, FNDC3B, RBM47, HAND2, FAM133B, RNF38, OAZ3, ELOA, SLC37A3, AFF1,
LHFPL2, ZNF512B, EFR3A, CCNJL, TWF1, AP1AR, HIVEP1, LURAP1L, PHLPP2, WRNIP1, GID4, SHOX, BAHCC1, FRY, RBPMS2, ARMC1, UQCRB, TAFA1, ATP6V1B2, XYLT2, FXR1, GALNT7, PHTF2, FOSL2, REV3L,
MORC3, PPP1R12A, SMAD7, IQGAP2, CPEB3, SLC17A6, PDS5B, ROBO2, TBC1D8, PAX9, DPP10, GIT2, EOMES, CUX1, BTG2, ASPH, DAB2IP, SYNDIG1, CHMP7, KSR2, RNF180, NOVA1, CDCA7L, ELOVL4, C6orf62,
HIPK3, PIKFYVE, MIER3, MYLIP, PSMD14, TRIO, STK39, CD2AP, TPM4, MAP10, TRAF3, C5orf24, NSMF, SLC39A6, ITM2B, RAP1B, RRN3, CCNE2, TMEM87A, KLHL29, HAS3, FAM110B, FOXN2, RIMS2, GRIA1,
SLC2A3, KIF1B, CPEB4, CELF2, SLC32A1, NR4A3, NUP43, CRACD, G3BP2, C5orf63, DOCK5, SETD5, PLPP3, DBT, ROBO1, PCYT1B, FHIP2A, ANP32E, KCNC4, ACTC1, CRTAM, PIP5K1C, FAR1, USP44, KIF5B,
MSRB3, PRKAR1B, TULP4, WDFY3, ZCCHC2, NRK, LMO2, SOSTDC1, SUDS3, TAF1, PAX3, TWIST1, ADM, PPP1R3D, NPNT, NF2, CPEB2, CHST7, AFF3, ASTN1, NRF1, ZDHHC5, DDHD2, NFIA, HOXB8,
RFX1, VPS54, TFAP2E, LMTK1, KMT5B, JAKMIP1, TRAM2, FNIP2, ATG14, MTHFD2, ANO8, CALN1, FAM81A, RPS6KA4, C21orf91, TENT4B, GPR158, ABI3BP, ELFN2, E2F3, LRRC8B, NOTCH1, CCDC6, HERC3, CNNM4,
CCDC186, PDXDC1, PLEKHA1, DNAJC30, ING2, NINL, SLC16A6, BSN, FNBP4, DDIT4, RANBP9, ZNF385D, ZEB2, INSL5, ABHD13, CASD1, SIK1, KLHL14, ANK3, OTUD4, HYCC2, NFIB, NPC1, CSMD1, MFHAS1,
TP63, C11orf24, FBXO32, GATA6, PTPRK, STX17, NSG1, SLC24A4, PRDM16, GRIA3, AHCYL1, ADAM23, TMED5, GAP43, HEG1, ZBTB18, PPM1H, ADO, ANO4, DDX3Y, SGK1, HNF1B, ANKIB1, FARP1, TBC1D12,
FKBP1A, PIK3R3, INSYN2A, PFKFB4, ARHGAP29, DACT1, ZNF654, EPB41L4A, SMAD6, FCHO2, NFYC, TNRC6B, IRS2, MTDH, PTPN14, AIFM2, CHRM2, PPP1R9A, SEMA3A, FOXP4, CTTNBP2, ABCG4, ADGRB3, TAF15, RECK,
CDC42BPA, HOXD10, NFATC2IP, ZNF469, NECTIN1, PTPRJ, GPR137C, CDC42, RBBP6, EN2, ABL2, TPBGL, ATP2B4, MAP3K20, SLC12A2, ASB7, COL5A1, GCLM, RAG1, PMEPA1, CHD9, ANGPTL2, LONRF3, BACH1, RNF157,
HOXC4, EPS8, DOK5, DESI1, JADE1, SMURF1, CCSER2, ADAM10, STARD13, RBM27, SFMBT2, KLF6, TMEM50B, DTX2, USF2, RBFOX2, TMCC1, TPCN1, FHIP1B, HAND1, EGR2, LDLRAD4, CILK1, BLTP3A, ST3GAL2,
FOXN3, SORL1, SLC9A2, IMPA2, FBN2, RGL1, CACNA1H, VCL, PHF3, PITPNM2, JADE2, MAFK, MARK1, ANKRD13C, LRRC4, DCC, N4BP2, RNF10, STYX, UBASH3B, GNPDA2, GLCE, LCOR, UVRAG, SEL1L3,
GPM6A, PTPRD, RRBP1, GPRC5A, SDC2, DMP1, SPHK2, LRRC20, FSTL1, CFAP263, QSER1, WDR37, ACAN, RYR3, SBNO1, FOXP2, XRN1, SRPK2, SRSF3, PCDH9, ZFPM2, ATP11A, FBN1, NIPBL, PTF1A,
PAXBP1, DCLK2, BMP7, ZNF385B, WDR81, DIRAS1, CREB1, ZBTB46, PCDH10, TOP1, RBL2, RBFOX1, GRAMD4, EPC2, GNS, SLC6A1, ZNF532, CHGA, GRM2, AAK1, ATOX1, ARF1, ZNF521, FHL3, PAIP1,
FBXL17, RFX7, HERC2, INSIG1, STRN, NEURL1B, SORCS3, CLIP4, SOCS6, AXL, VWA5B2, GIGYF2, ERBIN, ADAMTS9, SERTAD2, H3-3B, SNAP91, KCNK10, TCF4, FOXG1, FBXO28, DDX3X, VPS4B, CLEC16A, SSBP3,
MACIR, BICRAL, FLJ22184, KLF3, HECW1, GPR173, PLEKHM1, MBOAT2, MBD2, SCUBE3, CASKIN1, OSER1, TMEM184B, SLC45A3, LBX1, ATXN10, AGO3, MAP3K2, PDCD6IP, PALM2AKAP2, XPR1, EIF4G2, DLG5, PEX3, DPYD,
HOXC8, AZIN1, ITPRIPL2, PIP4K2C, DCP2, PARP8, ZBTB34, PRKAR2B, PANK3, NETO1, GAN, DUSP1, CNR1, ZBTB40, CEBPA, LIMCH1, GPR85, NKPD1, WNT5A, CDK16, ARID5B, FAM76B, PAQR7, PEAK1, KCNJ3,
AFF4, FGB, FRYL, CNOT2, KCNK3, RAP1A, CEND1, LPP, UBE2G1, PDS5A, WWC1, MAP3K13, TRAK2, RAB8B, MEF2D, CXXC5, COPS2, CASK, NHERF2, AGFG2, MTF2, GRIA4, NCOA1, ADAM15, CREB3L2,
MED29, ADGRA2, DCP1A, SPTBN4, LRRFIP2, SOX11, PDE8A, MMP16, TMEM200B, NEO1, KLHL31, SAR1B, ULK1, SIRPA, HDLBP, HERC4, AFAP1, RNF166, TFDP2, SETD1B, CPNE8, NACC2, NCOA3, NAV3, HAPLN1,
KALRN, SNX30, ARPP19, PCDH7, GPATCH8, TBX3, CTNNBIP1, CPLX1, NEGR1, CEP350, KCND2, TTC28, PRDM15, DYRK2, AGGF1, RASSF3, RSBN1, GIPC1, ZFHX3, DENND1B, SETD7, SIM2, PITPNA, SOBP, CDC42EP2,
SESTD1, TFAP2A, MRTFB, ARK2N, ZDHHC21, MRPS25, SYT1, ARRDC4, TMC7, IKZF1, SNAI1, STAG2, KLHDC10, TTC14, MGLL, CPEB1, MAP4K2, MYO5A, MOSMO, RIMBP2, SERINC5, PRPF40A, TTPAL, DCAF10, MBNL3,
TMCC3, JARID2, DNAAF9, HNRNPU, TBL1XR1, TECPR2, MYT1L, EPHA8, NUFIP2, RAB14, EXOC5, TIA1, SEC24C, TTC9, SH3PXD2A, ZFHX4, CUL3, TGFB2, AQP2, HIPK1, FRS2, TOR1AIP2, IL6ST, KIAA1549L, AGAP1,
EDNRB, MOB4, DCAF8, HSPE1-MOB4, EFR3B, CALM3, GATAD2B, NFYB, CFL2, RAB3B, SMARCA5, TBC1D30, SLC25A36, OXSR1, MYH9, DAG1, BAZ2A, NAA15, NFAT5, NF1, ARFGEF2, SATB2, DENND4C, STIM2, PRKAB2,
NFIX, KIF3B, KCNN3, ZNHIT6, PLEKHA6, NEDD4L, SEMA6D, KCNH1, KLHL18, RORA, MTF1, NUCKS1, CACNA1C, IKZF2, CDK6, FBXO33, CADM2, RUNX1T1, ZDHHC3, CXADR, ELK4, NUDCD3, ERC2, KLF12, SBK1,
LIN54, DLGAP2, ATXN1L, COL19A1, GPC6, STXBP5L, FAM117B, NAA50, DCX, MDGA1, SKI, PRRC2B, LRATD1, PCGF3, SP1, PPARGC1B, ZNF652, HMGA2, CAMKK2, SYT2, ATXN1, ZNF148, PDE4D, CPLX2, ATXN7,
KLHL15, LIN28A, ALPK3, QKI, CSRNP3, GRIP2, LUZP1, MITF, NOL4L, KLHL3, CCDC71L, C11orf87, KCNA1, SDC3, RASSF2, PRKCE, GXYLT1
